Organism: Rattus norvegicus
Source: Gene Ontology annotations
Aspect: cellular component
Evidence codes: EXP inferred from experiment; IDA direct assay; IEA electronic annotation; ISO sequence orthology; ISS sequence or structural similarity; TAS traceable author statement

Genes annotated directly (13):
- Agrp (agouti related neuropeptide): located in, IEA; ISO
- B3gat1 (beta-1,3-glucuronyltransferase 1): located in, TAS PMID:9804790
- Furin (furin (paired basic amino acid cleaving enzyme)): is active in, ISO
- Hs3st1 (heparan sulfate-glucosamine 3-sulfotransferase 1): located in, IEA
- Hspg2 (heparan sulfate proteoglycan 2): located in, IEA
- Lama1 (laminin subunit alpha 1): located in, IEA
- Ngf (nerve growth factor): located in, TAS
- Rab33b (RAB33B, member RAS oncogene family): located in, IEA; ISO
- Resp18 (regulated endocrine-specific protein 18): located in, EXP PMID:17951542; IEA
- Tpst1 (tyrosylprotein sulfotransferase 1): is active in, ISO
- Tpst2 (tyrosylprotein sulfotransferase 2): is active in, ISO
- Vtn (vitronectin): located in, IDA PMID:10192552
- Zg16 (zymogen granule protein 16): located in, EXP PMID:10099930; ISS; IEA; ISO

Genes annotated directly: located in, ISS; IEA; ISO (4):
- Abcc5 (ATP binding cassette subfamily C member 5)
- Sdf4 (stromal cell derived factor 4)
- Ero1a (endoplasmic reticulum oxidoreductase 1 alpha)
- Lrpap1 (LDL receptor related protein associated protein 1)

GO term: Golgi lumen
The volume enclosed by the membranes of any cisterna or subcompartment of the Golgi apparatus, including the cis- and trans-Golgi networks.
Identifier: GO:0005796
Synonyms: Golgi apparatus lumen
Parent terms: is a intracellular organelle lumen; part of Golgi apparatus
